# PD231742

Organism: Homo sapiens
Source: Probes & Drugs

Targets (8):
- GAA (alpha glucosidase): biochemical pActivity 4.68
- KMT2A (lysine methyltransferase 2A): biochemical pActivity 4.65
- MAPK1 (mitogen-activated protein kinase 1): biochemical pActivity 5.0
- MAPT (microtubule associated protein tau): biochemical pActivity 4.9
- MEN1 (menin 1): biochemical pActivity 4.65
- NPC1 (NPC intracellular cholesterol transporter 1): biochemical pActivity 5.45
- RAB9A (RAB9A, member RAS oncogene family): biochemical pActivity 5.4
- RORC (RAR related orphan receptor C): biochemical pActivity 4.9
